Organism: Drosophila melanogaster
Source: FlyEnrichr library GO Biological Process GeneRIF Predicted zscore
Set type: genes predicted for the term from their co-expression with genes already linked to it

Genes (54):
AGO2 Akap200 Akt alpha-Spec aop babo Cdc42 chic cnk cora cpa cpb CycY Cyfip Dark Dp1 drk E2f1 ena Ge-1 Hem hep Hipk InR kibra
kto kuz Lam Map205 Moe mop MTF-1 Myo31DF mys Notum Pabp2 Pak3 Pat1 Pi3K92E Rap1 RhoGAP18B Rip11 robo1 Rok S6k sd SMC1 Spc105R spi sqd
Src42A Tis11 tsh Vang

Gene list: epithelial structure maintenance (GO:0010669)
